Set: PMC8858629-CTM2-12-e702-s004.xlsx-IC DN-gene
Species: Homo sapiens
Database: Enrichr library Rummagene signatures
Study: PMC8858629
Set type: gene sets mined from supplementary tables of open-access papers
Resource: https://rummagene.com/

Labelled down (114):
ACSF2, ARF4, BTF3, CALD1, CASP4, CASP5, CCN2, CCT2, CHIC2, CLEC3A, COL11A1, COL1A2, COL2A1, CXCL14, DDX21, DNAJA1, DOK5, EIF3J, EIF4EBP1, ELK3, ELN, EMP2, FHL2, FTH1, FTL,
GADD45A, GAPDH, GCLM, H4C1, H4C11, H4C12, H4C13, H4C14, H4C15, H4C16, H4C2, H4C3, H4C4, H4C5, H4C6, H4C8, H4C9, HERPUD1, HMOX1, HSPB1, IL11RA, IL33R, ILF2, LAPTM4A, LDHA,
LDHB, LGALS1, LIMA1, LMNA, MEST, MMP2, MRPL44, MSMP, MT1X, MT2A, MYL12A, MYL12B, NACA, NDUFAF4, NMB, NOP16, NUCLEOLIN, PDCD6, PFN1, PLAUR, PMEPA1, PNP, PPIB, PPIC, PRDX1,
PTPRE, RACK1, RAN, RCAN1, RPL29, RPL32, RPL34, RPL39, RPL5, RPS10, RPS13, RPS15A, RPS21, RPS24, RPS28, RPS3, RPS4X, RPS8, RSL1D1, RSL24D1, SBDS, SDHA, SERF2, SF3B6, SLC3A2,
SPARC, SSR3, SUB1, SYPL1, TALDO1, TFAM, TKT, TNFRSF12A, TSC22D3, TUBB2A, TXN, TXNRD1, UAP1, ZFP36
